# PHF2 (PHD finger protein 2) (part 1 of 2)

Organism: Homo sapiens
Source: GTRD 20.06
Method: at least one ChIP-seq meta-cluster of the factor in the promoter, -1000 to +100 bp from the transcription start site

Bound genes (6759):
A1BG A1BG-AS1 A2M-AS1 AAAS AADAT AAGAB AAK1 AAMDC AAMP AANAT AARSD1 AASDH ABCA11P ABCA5 ABCB9 ABCC5 ABCD1 ABCD3 ABCE1 ABCF3 ABHD10 ABHD11 ABHD12 ABHD14A ABHD14A-ACY1
ABHD14B ABHD16A ABHD17B ABHD18 ABHD2 ABHD3 ABHD4 ABHD5 ABHD6 ABI1 ABI2 ABITRAM ABL1 ABLIM1 ABRACL ABTB1 ABTB2 AC001226.1 AC002310.4 AC002456.1 AC002470.1 AC003102.1 AC004156.1 AC004771.3 AC004803.1
AC004895.1 AC005324.5 AC005332.1 AC005332.4 AC005523.1 AC005614.1 AC005759.1 AC005779.2 AC005785.1 AC005786.2 AC006213.2 AC006299.1 AC006504.7 AC007029.1 AC007493.2 AC007663.3 AC007663.4 AC007834.1 AC007881.3 AC008608.2 AC008686.1 AC008735.2 AC008764.6 AC008897.2 AC009126.1
AC009309.1 AC009403.2 AC009831.1 AC009961.1 AC010198.1 AC010632.1 AC010913.1 AC010997.3 AC011815.1 AC013394.1 AC013565.3 AC015849.2 AC015871.4 AC015912.3 AC016027.1 AC016257.1 AC016738.1 AC017083.1 AC017100.1 AC018653.1 AC018926.2 AC019131.1 AC020659.2 AC020765.2 AC020910.5
AC020934.2 AC021016.3 AC021242.3 AC022007.1 AC022613.2 AC022916.1 AC023790.2 AC024909.1 AC025262.1 AC025287.2 AC025766.1 AC026191.1 AC026202.2 AC026202.3 AC027682.6 AC034102.3 AC034102.6 AC044849.1 AC051619.7 AC053503.5 AC067750.1 AC068025.1 AC068205.2 AC068389.2 AC068724.1
AC068790.6 AC068831.6 AC069185.1 AC073046.1 AC073263.2 AC073389.1 AC073508.3 AC073842.2 AC073957.1 AC074212.1 AC078802.1 AC078883.2 AC079305.3 AC079447.1 AC079949.1 AC079949.2 AC083843.2 AC083880.1 AC087164.1 AC087239.1 AC087289.2 AC087388.1 AC087752.3 AC090360.1 AC090607.5
AC090844.2 AC090912.1 AC091212.1 AC091271.1 AC091564.6 AC092119.3 AC092720.1 AC092944.1 AC093503.1 AC093512.1 AC093677.2 AC096536.2 AC097358.2 AC098850.2 AC100793.2 AC103724.3 AC104123.1 AC104187.1 AC104662.2 AC105020.6 AC105935.1 AC106052.1 AC108002.1 AC108693.2 AC110285.6
AC110769.2 AC112236.2 AC112907.1 AC114956.3 AC116021.1 AC117394.2 AC118553.1 AC118755.2 AC120024.1 AC120114.2 AC120498.9 AC121338.2 AC127002.2 AC128709.1 AC130343.2 AC132872.2 AC134043.2 AC134349.1 AC135050.5 AC137590.2 AC137630.3 AC139149.1 AC142472.1 AC145285.3 AC243571.2
AC243585.2 AC245052.1 AC245140.2 ACAA1 ACAA2 ACACA ACAD10 ACAD11 ACADM ACADSB ACADVL ACAP2 ACAP3 ACAT1 ACAT2 ACBD7 ACCS ACD ACER2 ACER3 ACIN1 ACKR2 ACO2 ACOT1 ACOT8
ACOT9 ACOX1 ACP1 ACP6 ACSF2 ACSL3 ACSL4 ACSS3 ACTB ACTG1 ACTMAP ACTN1 ACTN1-DT ACTN3 ACTN4 ACTR10 ACTR2 ACTR3 ACTR3B ACYP2 AD000671.3 ADA ADAM10 ADAM15 ADAM17
ADAM19 ADAM22 ADAMTS6 ADAMTSL4 ADAP2 ADARB1 ADAT1 ADAT2 ADCK1 ADCK2 ADCK5 ADCY6-DT ADCY9 ADD1 ADD2 ADGRE5 ADGRF3 ADGRG1 ADGRG6 ADH5 ADHFE1 ADI1 ADIPOR1 ADIPOR2 ADK
ADM ADNP ADNP-AS1 ADNP2 ADPGK ADRM1 ADSL AF131216.4 AF213884.3 AFAP1L1 AFAP1L2 AFDN AFF1 AFF4-DT AFG2A AFG3L1P AFG3L2 AFMID AGAP1 AGBL2 AGBL3 AGL AGPAT1 AGPAT5 AHCTF1
AHCY AHDC1 AHNAK AHR AHRR AHSA1 AHSA2P AIDA AIG1 AIMP1 AIMP2 AIRIM AJUBA AK2 AK4 AK6 AK7 AK9 AKAP1 AKAP1-DT AKAP10 AKAP13 AKAP8 AKAP8L AKIP1
AKIRIN1 AKIRIN2 AKR1D1 AKR7A2 AKT1 AKT1S1 AKT3 AKTIP AL008635.1 AL020996.1 AL020997.2 AL021878.2 AL023803.3 AL023806.1 AL023881.1 AL031432.3 AL031665.2 AL031710.2 AL033528.2 AL034428.1 AL035420.3 AL049780.2 AL049796.1 AL080276.2 AL109976.1
AL118558.3 AL121906.1 AL132857.1 AL135905.1 AL136301.1 AL136309.4 AL137856.1 AL138767.1 AL138831.1 AL138831.2 AL138885.2 AL138966.2 AL139288.1 AL139412.1 AL157813.1 AL157904.1 AL158151.3 AL158152.2 AL158211.3 AL158835.2 AL160313.1 AL161756.1 AL161937.1 AL353708.3 AL353801.3
AL355001.2 AL357314.1 AL358472.4 AL359182.1 AL359258.2 AL359711.2 AL359764.1 AL359878.1 AL365436.2 AL391069.3 AL391262.1 AL442128.2 AL445685.1 AL450992.1 AL512380.2 AL512604.3 AL513211.1 AL590714.1 AL590787.1 AL592166.1 AL592295.4 AL592494.2 AL596094.1 AL645941.3 AL731577.2
ALAD ALDH16A1 ALDH3A2 ALDH6A1 ALDH7A1 ALDH9A1 ALDOA ALG1 ALG10B ALG12 ALG2 ALG5 ALG8 ALKBH1 ALKBH3 ALKBH4 ALKBH7 ALOX12P2 ALS2 ALYREF AMACR AMD1 AMFR AMMECR1 AMN1-AS1
AMOTL2 AMPD3 AMZ2 AMZ2P1 ANAPC10 ANAPC11 ANAPC13 ANAPC15 ANAPC16 ANAPC2 ANAPC5 ANGEL1 ANGPTL4 ANKDD1A ANKFY1 ANKHD1 ANKHD1-DT ANKHD1-EIF4EBP3 ANKMY1 ANKMY2 ANKRA2 ANKRD10 ANKRD11 ANKRD12 ANKRD13B
ANKRD13C-DT ANKRD13D ANKRD16 ANKRD17 ANKRD17-DT ANKRD23 ANKRD24 ANKRD28 ANKRD33B ANKRD34A ANKRD36B ANKRD37 ANKRD39 ANKRD40 ANKRD42 ANKRD42-DT ANKRD46 ANKRD50 ANKRD52 ANKRD54 ANKRD7 ANKS1A ANKS3 ANO10 ANO6
ANP32B ANP32E ANTXR2 ANXA4 ANXA7 AP000350.5 AP000640.1 AP000692.2 AP000769.2 AP000892.1 AP000936.1 AP001160.3 AP001267.1 AP001412.1 AP001432.1 AP001437.1 AP002433.1 AP002770.1 AP005264.1 AP005329.3 AP006287.2 AP006621.1 AP1B1 AP1G1 AP1S3
AP2A1 AP2A2 AP2M1 AP2S1 AP3B2 AP3D1 AP3M1 AP3M2 AP3S1 AP3S2 AP4S1 AP5B1 APAF1 APBB1 APBB2 APEH APEX1 APEX2 APH1B APIP APLF APMAP APOBEC3D APOBEC3G APOLD1
APP APP-DT APPL1 APPL2 APRT APTX ARB2A AREG ARF1 ARF4 ARF5 ARF6 ARFGAP1 ARFGAP2 ARFGAP3 ARFGEF2 ARFIP2 ARGLU1 ARHGAP12 ARHGAP22 ARHGAP27 ARHGAP28 ARHGAP29-AS1 ARHGAP32 ARHGAP4
ARHGAP42 ARHGAP42-AS1 ARHGAP5 ARHGDIA ARHGEF10 ARHGEF11 ARHGEF12 ARHGEF26 ARHGEF26-AS1 ARHGEF3 ARHGEF37 ARHGEF4 ARHGEF4-AS1 ARHGEF7 ARHGEF9 ARID1A ARID1B ARID3A ARID3B ARID4A ARID4B ARID5A ARIH1 ARIH2 ARL1
ARL13B ARL16 ARL3 ARL6IP1 ARL6IP4 ARL6IP6 ARL8B ARMC6 ARMC8 ARPC5L ARRDC1-AS1 ARRDC3 ARRDC3-AS1 ARRDC4 ARSA ARSK ASAH1 ASAP1 ASAP2 ASB16-AS1 ASB6 ASCC1 ASCC2 ASF1B ASH1L
ASH2L ASL ASNS ASPSCR1 ASTE1 ATAD1 ATAD2 ATAD2B ATAD3A ATAD3B ATE1 ATF1 ATF2 ATF6B ATF7 ATF7-NPFF ATF7IP ATG10 ATG101 ATG12 ATG13 ATG16L2 ATG4B ATG4D ATG7
ATIC ATM ATP11B ATP13A3 ATP13A4 ATP1A1 ATP1A1-AS1 ATP1B3 ATP23 ATP2B1 ATP2C1 ATP5F1A ATP5F1B ATP5F1D ATP5IF1 ATP5MC1 ATP5ME ATP5MG ATP5MJ ATP5MK ATP5PO ATP6AP1 ATP6AP1-DT ATP6V0B ATP6V1A
ATP6V1B2 ATP6V1D ATP7B ATP8A1 ATP8B1 ATR ATRN ATXN10 ATXN1L ATXN2 ATXN2L ATXN3 ATXN7 ATXN7L3 AURKA AURKB AVL9 AZI2 AZIN1 B2M B3GALNT2 B3GALT6 B3GALT9 B3GNT5 B4GALT1
B4GALT3 B4GALT6 B4GALT7 B9D1 BABAM1 BACC1 BAD BAG4 BAHD1 BAIAP2 BAIAP2-DT BANF1 BANP BAP1 BASP1-AS1 BAX BAZ1A BAZ1A-AS1 BAZ1B BAZ2B BBIP1 BBLN BBS1 BBS2 BBS4
BBS7 BBS7-DT BBS9 BCAM BCAP31 BCAR1 BCAR3 BCAS3 BCAT2 BCCIP BCKDHA BCL2L12 BCL2L13 BCL3 BCL6 BCL9 BCLAF1 BCOR BCR BCRP8 BDNF BDNF-AS BDP1 BECN1 BEND6
BET1L BFSP1 BHLHE40 BHLHE40-AS1 BHLHE41 BICC1 BICD2 BICRA BICRA-AS2 BICRAL BID BIN1 BIN3 BIRC6 BIVM BLCAP BLM BLMH BLOC1S2 BLOC1S3 BLOC1S6 BLTP1 BLTP2 BLTP3B BLTP3B-DT
BMAL1 BMAL2 BMP2K BMP2K-DT BMP4 BMPR1A BMPR2 BMS1P4 BMS1P4-AGAP5 BNC1 BNIP3L BOD1L1 BOLA1 BORA BORCS5 BORCS8 BPGM BPHL BPNT1 BPNT2 BRAP BRAT1 BRD2 BRD3 BRD7
BRD9 BRF1 BRF2 BRI3 BRIX1 BRK1 BRMS1L BROX BRPF1 BSG BTBD10 BTBD3 BTBD6 BTBD7 BTF3 BTG1 BTG2-DT BTG3 BTK BTN2A3P BTNL12P BUD13-DT BUD23 BUD31 BX323046.1
BYSL BZW1 BZW1-AS1 BZW2 C10orf143 C10orf67 C10orf88B C11orf24 C11orf58 C11orf98 C12orf43 C12orf57 C14orf119 C14orf93 C15orf61 C16orf95 C16orf95-DT C17orf100 C17orf114 C17orf67 C17orf75 C18orf54 C19orf12 C19orf25 C19orf44
C19orf47 C19orf48P C19orf53 C1D C1GALT1 C1GALT1C1 C1orf122 C1orf159 C1orf174 C1orf198 C1orf50 C1orf53 C1QTNF6 C21orf58 C21orf91 C22orf23 C22orf39 C22orf46P C2CD2L C2CD3 C2CD5 C2orf15 C2orf42 C2orf76 C3orf38
C3orf52 C4orf33 C4orf36 C4orf46 C5orf22 C6orf120 C6orf52 C6orf62 C8orf33 C9orf85 CA13 CA2 CAAP1 CABIN1 CABLES1 CABLES2 CABYR CACHD1 CACNB3 CACUL1 CACYBP CADM3 CAGE1 CALCOCO2 CALD1
CALM1 CALM2 CALM3 CALR3 CALU CAMK1D CAMK2D CAMK4 CAMLG CAMSAP2 CAMTA1 CAMTA2 CANT1 CANX CAP1 CAP2 CAPG CAPN1 CAPN1-AS1 CAPNS1 CAPRIN2 CAPS2 CAPZA1 CAPZA2 CAPZB
CARD19 CARD8 CARMIL1 CARS1 CARS2 CASC2 CASC3 CASD1 CASK CASP2 CASP3 CASP6 CASP7 CASP9 CAST CASZ1 CAT CATSPER2P1 CATSPERD CAV1 CAV2-DT CBFA2T2 CBFB CBLB CBLN3
CBR1 CBR3-AS1 CBR4 CBX2 CBX3 CBX3P2 CBX4 CBX5 CBY1 CCAR1 CCBE1 CCDC112 CCDC117 CCDC12 CCDC121 CCDC122 CCDC125 CCDC127 CCDC137 CCDC14 CCDC15 CCDC150 CCDC157 CCDC163 CCDC171
CCDC18 CCDC28B CCDC40 CCDC47 CCDC51 CCDC57 CCDC62 CCDC69 CCDC7 CCDC71L CCDC77 CCDC82 CCDC83 CCDC85C CCDC87 CCDC92 CCM2 CCN1 CCNB1 CCNB1IP1 CCND1 CCND3 CCNDBP1 CCNE2 CCNI
CCNJL CCNL1 CCNL2 CCP110 CCS CCSAP CCSER2 CCT2 CCT4 CCT5 CCT6A CCT6B CCT6P1 CCT8 CCZ1P1 CD109 CD109-AS1 CD164 CD276 CD81 CD81-AS1 CD82 CD9 CDAN1 CDC123
CDC14A CDC16 CDC20 CDC20-DT CDC20B CDC25B CDC25C CDC37L1 CDC42 CDC42BPA CDC42BPG CDC42EP4 CDC42EP5 CDC42SE1 CDC45 CDC50A CDC7 CDCA3 CDCA5 CDCA7 CDCA7L CDCA8 CDH1 CDH13-AS2 CDH2
CDH4 CDHR2 CDIN1 CDIP1 CDIPT CDIPTOSP CDK1 CDK10 CDK12 CDK13 CDK14 CDK17 CDK19 CDK2 CDK5 CDK5RAP1 CDK5RAP2 CDK7 CDK9 CDKL3 CDKL5 CDKN1A CDKN2AIP CDKN2B-AS1 CDKN2C
CDPF1 CDR2 CDR2-DT CDR2L CDT1 CDV3 CDYL CDYL-AS1 CEBPA CEBPA-DT CEBPB-AS1 CEBPG CEBPZ CELF1 CEMIP2 CENPBD1P CENPC CENPE CENPK CENPN CENPP CENPT CENPU CEP131 CEP170
CEP19 CEP250 CEP290 CEP43 CEP57L1 CEP76 CEP78 CEP83 CEP83-DT CEP85 CEP89 CEP95 CEPT1 CERK CERS2 CERS5 CERT1 CES2 CETN2 CETN3 CETN3-AS1 CFAP184 CFAP20 CFAP20DC CFAP210
CFAP298 CFAP298-TCP10L CFAP300 CFAP36 CFAP410 CFAP57 CFAP61 CFAP97 CFDP1 CFL1 CFL1P1 CFL2 CFLAR CGB7 CGGBP1 CGRRF1 CHAC1 CHCHD3 CHCHD4 CHCT1 CHD1 CHD7 CHD8 CHEK2 CHERP
CHFR CHID1 CHKA CHKB CHKB-CPT1B CHKB-DT CHLSN CHML CHMP1A CHMP1B CHMP2B CHMP4A CHMP7 CHP1 CHPF CHPT1 CHRAC1 CHRNB1 CHST11 CHST15 CHSY1 CHURC1-FNTB CIAO1 CIAO2B CIAPIN1
CIB1 CIBAR1 CIMIP6 CISD2 CISD3 CITED2 CIZ1 CKAP2 CKAP2-DT CKAP2L CKMT2-AS1 CKS1B CKS2 CLASP1 CLASP2 CLCN3 CLCN7 CLDN16 CLDN6 CLDND1 CLDND2 CLK1 CLMB CLN3 CLN5
CLN6 CLN8 CLN8-AS1 CLPTM1 CLPTM1L CLPX CLSTN1 CLTA CMBL CMC2 CMPK1 CNBD2 CNBP CNDP2 CNIH1 CNKSR1 CNN2 CNN3 CNNM3 CNNM4 CNOT1 CNOT12 CNOT2 CNOT6 CNOT6L
CNOT7 CNOT8 CNP CNPPD1 CNPY2 CNPY4 CNST COA1 COA6 COA7 COG2 COG3 COG6 COG7 COG8 COIL COL12A1 COL1A1 COL27A1 COL4A5 COL4A6 COL6A1 COLGALT1 COMMD1 COMMD2
COMMD3 COMMD3-BMI1 COMMD5 COMMD6 COMMD8 COMT COP1 COPB1 COPB2 COPB2-DT COPE COPS2 COPS4 COPS5 COPS6 COPS7B COPZ1 COPZ2 COQ10A COQ10B COQ2 COQ4 COQ5 COQ8A COQ9
CORO1B CORO1C CORO2A COSMOC COTL1 COX10 COX10-DT COX15 COX18 COX19 COX4I1 COX5A COX5B COX6B1 COX7A2L COX7C COXFA4 CPAP CPB2-AS1 CPEB2 CPEB4 CPLANE1 CPM CPNE1 CPNE2
CPNE3 CPNE7 CPSF2 CPSF3 CPSF4 CPSF7 CPTP CRADD CRAT CREB1 CREB3 CREB3L2 CREBBP CREBRF CREBZF CRELD2 CRIM1 CRIM1-DT CRIPT CRK CRLF3 CROCCP2 CROT CRTC2 CRTC3
CRTC3-AS1 CRYBB2P1 CRYL1 CRYZ CRYZL1 CS CSAD CSE1L-DT CSGALNACT2-DT CSNK1A1 CSNK1D CSNK1E CSNK1G3 CSNK2A1 CSNK2B CSPP1 CSRNP1 CSRNP2 CSRP1 CSRP1-AS1 CSTA CSTB CSTF1 CSTF2T CSTF3
CSTF3-DT CT62 CTBP1 CTBP1-DT CTBP2 CTBS CTCF CTDNEP1 CTDP1 CTDSP1 CTDSP2 CTDSPL CTDSPL2 CTH CTIF CTNNA1 CTNNA1-AS1 CTNNAL1 CTNNB1 CTNS CTPS1 CTPS2 CTR9 CTSA CTSB
CTSO CTSV CTSZ CTTN CTTNBP2NL CTU1 CTU2 CUL3 CUL4A CUL7 CUTA CUTC CUX1 CWC15 CWC25 CWC27 CWF19L1 CXCL1 CXCL2 CXXC1 CXXC5 CXXC5-AS1 CYB561A3 CYB5B CYB5R5
CYBC1 CYBRD1 CYC1 CYCS CYLD CYP20A1 CYP2R1 CYP39A1 CYP51A1 CYTH2 CZIB CZIB-DT D2HGDH DAAM1 DAD1 DAG1 DAGLB DALRD3 DANCR DAP3 DAPK3 DAPP1 DARS1-AS1 DBF4B DBI
DBIL5P DBNL DCAF13 DCAF17 DCAF4 DCAF5 DCAF6 DCAF7 DCAKD DCBLD2 DCDC1 DCLK2 DCLRE1B DCLRE1C DCP1A DCP2 DCPH1 DCTD DCTN1 DCTN4 DCTN6 DCTPP1 DCUN1D1 DCUN1D2 DCUN1D3
DCUN1D4 DCUN1D5 DCXR DCXR-DT DDAH2 DDHD1 DDHD1-DT DDI2 DDIAS DDIT3 DDIT4 DDX11 DDX11-AS1 DDX17 DDX19A DDX19A-DT DDX19B DDX23 DDX24 DDX25 DDX27 DDX31 DDX39A DDX39B DDX39B-AS1
DDX3X DDX41 DDX42 DDX49 DDX5 DDX52 DDX55 DDX56 DDX59 DDX6 DDX60L DECR2 DEGS1 DEK DELE1 DENND1B DENND2B DENND2C DENND4C DENND5A DENND5B DENND5B-AS1 DEPDC1B DEPDC4 DEPDC5
DEPDC7 DERL1 DERL2 DESI1 DESI2 DEXI DFFA DGAT1 DGCR6L DGCR8 DGKA DGKD DGKE DGKQ DGUOK-AS1 DHCR24 DHDDS DHDH DHFR DHODH DHPS DHRS1 DHRS12 DHRS4-AS1 DHX15
DHX16 DHX29 DHX30 DHX33 DHX35 DHX36 DHX38 DHX8 DHX9 DIAPH3 DICER1 DICER1-AS1 DIDO1 DIMT1 DIP2A DIP2B DIPK2A DIS3 DKK1 DKKL1 DLAT DLG1 DLG1-AS1 DLG2 DLG4
DLGAP4-AS1 DLGAP5 DLK2 DLX1 DLX2-DT DMAC2 DMAC2L DMGDH DMTF1 DMTF1-AS1 DMWD DMXL1 DNAAF10 DNAAF19 DNAAF5 DNAAF6 DNAAF8 DNAH3 DNAI4 DNAI7 DNAJA1 DNAJB1 DNAJB11 DNAJB2 DNAJC14
DNAJC17 DNAJC19 DNAJC2 DNAJC24 DNAJC25-GNG10 DNAJC27 DNAJC27-AS1 DNAJC3-DT DNAJC30 DNAJC5 DNAL1 DNASE1 DNM1 DNM1L DNM2 DNMT1 DNMT3A DNTTIP1 DNTTIP2 DOCK10 DOCK7 DOCK7-DT DOK4 DOLK DOLPP1
DONSON DOP1B DOT1L DPAGT1 DPCD DPF2 DPF3 DPH3 DPH5 DPH6 DPH6-DT DPM1 DPM2 DPM3 DPP3 DPP7 DPP9 DPY19L1 DPY30 DPYSL2 DRAM2 DRC10 DRC8 DRC9 DRG1
DRG2 DROSHA DSCC1 DSE DSEL-AS1 DSG2 DSN1 DST DSTYK DTL DTWD1 DTWD2 DTYMK DUOXA1 DUS3L DUSP1 DUSP10 DUSP11 DUSP18 DUSP2 DUSP22 DUSP28 DUSP4 DUSP5 DUSP6
DUSP7 DUT DVL1 DVL2 DYNC1LI1 DYNC1LI2-DT DYNC2LI1 DYNLL2-DT DYNLT2 DYNLT2B DYRK1A DYRK2 DYRK3 DYRK3-AS1 DYRK4 DZANK1 E2F3 E2F4 E2F7 E2F8 E4F1 EAF2 EBAG9 EBNA1BP2 ECD
ECHDC2 ECHS1 ECI1 ECI2 ECI2-DT ECT2 EDC3 EDEM1 EDEM3 EDF1 EDRF1 EDRF1-DT EEA1 EED EEF1A1 EEF1A1P23 EEF1AKMT2 EEF1AKMT3 EEF1B2 EEF1D EEF1E1 EEF1G EEF2 EFCAB11 EFCAB13
EFCAB6 EFCAB6-DT EFHB EFHC1 EFHD2 EFNA1 EFNA4 EFNA4-EFNA3 EFNB2 EFTUD2 EGLN2 EGLN3 EHBP1 EHD1 EHD2 EHD4 EHMT1 EID1 EIF1 EIF1AD EIF1B EIF2A EIF2AK3 EIF2AK3-DT EIF2AK4
EIF2B1 EIF2B2 EIF2B5 EIF2S1 EIF2S2 EIF3A EIF3B EIF3E EIF3H EIF3J EIF3J-DT EIF3L EIF3M EIF4A1 EIF4A2 EIF4A3 EIF4E2 EIF4EBP1 EIF4G1 EIF4G2 EIF4G3 EIF4H EIF5A ELAC1 ELAC2
ELAVL1 ELF1 ELF4 ELK3 ELK4 ELMO3 ELMOD3 ELOA-AS1 ELOF1 ELOVL1 ELP2 ELP4 ELP5 EMBP1 EMC1 EMC1-AS1 EMC2 EMC3 EMC4 EMC6 EMC7 EMC8 EMC9 EMD EME2
EMG1 EMG1-1 EML2 EML4 EML6 EMSY EMSY-DT ENC1 ENDOD1 ENKUR ENO1 ENO1-AS1 ENO3 ENOX2 ENSA ENSG00000064489 ENSG00000111850 ENSG00000115239 ENSG00000119812 ENSG00000124224 ENSG00000133961 ENSG00000137843 ENSG00000141979 ENSG00000144785 ENSG00000145391
ENSG00000145979 ENSG00000148362 ENSG00000151327 ENSG00000151611 ENSG00000156273 ENSG00000158169 ENSG00000159239 ENSG00000166272 ENSG00000166848 ENSG00000167774 ENSG00000167807 ENSG00000169093 ENSG00000174840 ENSG00000176222 ENSG00000176700 ENSG00000176933 ENSG00000178636 ENSG00000178882 ENSG00000180385 ENSG00000181135 ENSG00000181222 ENSG00000184220 ENSG00000186184 ENSG00000186448 ENSG00000196096
ENSG00000196295 ENSG00000196605 ENSG00000196951 ENSG00000197536 ENSG00000197912 ENSG00000200084 ENSG00000203321 ENSG00000203441 ENSG00000203497 ENSG00000203761 ENSG00000204055 ENSG00000204685 ENSG00000204860 ENSG00000213904 ENSG00000214265 ENSG00000214347 ENSG00000214559 ENSG00000215067 ENSG00000215464 ENSG00000215838 ENSG00000217801 ENSG00000223473 ENSG00000223478 ENSG00000223546 ENSG00000223635
ENSG00000223725 ENSG00000223734 ENSG00000223797 ENSG00000223799 ENSG00000223935 ENSG00000224032 ENSG00000224311 ENSG00000224467 ENSG00000224505 ENSG00000224616 ENSG00000224786 ENSG00000225039 ENSG00000225138 ENSG00000225173 ENSG00000225264 ENSG00000225407 ENSG00000225675 ENSG00000225727 ENSG00000225806 ENSG00000225850 ENSG00000225975 ENSG00000225981 ENSG00000226200 ENSG00000226243 ENSG00000226314
ENSG00000226419 ENSG00000226803 ENSG00000226853 ENSG00000226864 ENSG00000227036 ENSG00000227262 ENSG00000227543 ENSG00000227946 ENSG00000227959 ENSG00000228015 ENSG00000228043 ENSG00000228065 ENSG00000228144 ENSG00000228175 ENSG00000228201 ENSG00000228265 ENSG00000228274 ENSG00000228404 ENSG00000228791 ENSG00000228801 ENSG00000229291 ENSG00000229388 ENSG00000229539 ENSG00000229582 ENSG00000229766
ENSG00000229947 ENSG00000230091 ENSG00000230185 ENSG00000230521 ENSG00000230641 ENSG00000230658 ENSG00000230955 ENSG00000231154 ENSG00000231160 ENSG00000231294 ENSG00000231304 ENSG00000231441 ENSG00000231566 ENSG00000231770 ENSG00000231802 ENSG00000231856 ENSG00000231920 ENSG00000232098 ENSG00000232504 ENSG00000233058 ENSG00000233203 ENSG00000233483 ENSG00000233509 ENSG00000233902 ENSG00000234509
ENSG00000235159 ENSG00000235214 ENSG00000235354 ENSG00000235501 ENSG00000236200 ENSG00000236269 ENSG00000236333 ENSG00000236519 ENSG00000237298 ENSG00000237436 ENSG00000237753 ENSG00000237854 ENSG00000237945 ENSG00000238287 ENSG00000239969 ENSG00000240050 ENSG00000240063 ENSG00000240790 ENSG00000242073 ENSG00000242242 ENSG00000242337 ENSG00000242759 ENSG00000243024 ENSG00000243501 ENSG00000244036
ENSG00000244513 ENSG00000244573 ENSG00000244879 ENSG00000245281 ENSG00000245322 ENSG00000245468 ENSG00000245750 ENSG00000245904 ENSG00000246250 ENSG00000246334 ENSG00000246889 ENSG00000247199 ENSG00000247317 ENSG00000247324 ENSG00000247735 ENSG00000248121 ENSG00000248275 ENSG00000248668 ENSG00000248925 ENSG00000249085 ENSG00000249240 ENSG00000249249 ENSG00000249494 ENSG00000249650 ENSG00000249673
ENSG00000249738 ENSG00000249740 ENSG00000249898 ENSG00000250222 ENSG00000250349 ENSG00000250432 ENSG00000250938 ENSG00000251279 ENSG00000251298 ENSG00000251396 ENSG00000252139 ENSG00000252211 ENSG00000253320 ENSG00000253390 ENSG00000253549 ENSG00000253552 ENSG00000253582 ENSG00000253603 ENSG00000253618 ENSG00000253695 ENSG00000253720 ENSG00000254333 ENSG00000254554 ENSG00000254635 ENSG00000254678
ENSG00000254732 ENSG00000254791 ENSG00000254854 ENSG00000254860 ENSG00000254929 ENSG00000255073 ENSG00000255145 ENSG00000255198 ENSG00000255234 ENSG00000255292 ENSG00000255339 ENSG00000255432 ENSG00000255439 ENSG00000255507 ENSG00000255508 ENSG00000255513 ENSG00000255517 ENSG00000255921 ENSG00000255992 ENSG00000256028 ENSG00000256073 ENSG00000256206 ENSG00000256276 ENSG00000256407 ENSG00000256566
ENSG00000256591 ENSG00000256632 ENSG00000256646 ENSG00000256861 ENSG00000256966 ENSG00000257052 ENSG00000257155 ENSG00000257303 ENSG00000257327 ENSG00000257379 ENSG00000257800 ENSG00000257839 ENSG00000257921 ENSG00000258017 ENSG00000258048 ENSG00000258101 ENSG00000258186 ENSG00000258376 ENSG00000258457 ENSG00000258539 ENSG00000258568 ENSG00000258569 ENSG00000258633 ENSG00000258653 ENSG00000258655
ENSG00000258677 ENSG00000258704 ENSG00000258982 ENSG00000259132 ENSG00000259251 ENSG00000259467 ENSG00000259577 ENSG00000259595 ENSG00000259685 ENSG00000259788 ENSG00000259843 ENSG00000259943 ENSG00000260081 ENSG00000260093 ENSG00000260101 ENSG00000260170 ENSG00000260274 ENSG00000260285 ENSG00000260352 ENSG00000260475 ENSG00000260493 ENSG00000260537 ENSG00000260565 ENSG00000260641 ENSG00000260657
ENSG00000260669 ENSG00000260714 ENSG00000260735 ENSG00000260742 ENSG00000260774 ENSG00000260778 ENSG00000260874 ENSG00000260924 ENSG00000260927 ENSG00000261029 ENSG00000261071 ENSG00000261242 ENSG00000261423 ENSG00000261427 ENSG00000261431 ENSG00000261437 ENSG00000261575 ENSG00000261717 ENSG00000261832 ENSG00000262099 ENSG00000262304 ENSG00000262481 ENSG00000262583 ENSG00000262587 ENSG00000262660
ENSG00000262879 ENSG00000263020 ENSG00000263212 ENSG00000263293 ENSG00000263307 ENSG00000263809 ENSG00000263884 ENSG00000264070 ENSG00000264148 ENSG00000264187 ENSG00000264538 ENSG00000264668 ENSG00000264920 ENSG00000265008 ENSG00000265257 ENSG00000265342 ENSG00000265888 ENSG00000266036 ENSG00000266441 ENSG00000266824 ENSG00000266865 ENSG00000266969 ENSG00000267002 ENSG00000267059 ENSG00000267140
ENSG00000267144 ENSG00000267191 ENSG00000267228 ENSG00000267299 ENSG00000267322 ENSG00000267334 ENSG00000267422 ENSG00000267475 ENSG00000267598 ENSG00000267751 ENSG00000267858 ENSG00000268230 ENSG00000268364 ENSG00000268750 ENSG00000268790 ENSG00000268858 ENSG00000269388 ENSG00000269403 ENSG00000269646 ENSG00000269921 ENSG00000270332 ENSG00000270344 ENSG00000270607 ENSG00000270761 ENSG00000270876
ENSG00000271849 ENSG00000271853 ENSG00000271855 ENSG00000271938 ENSG00000271991 ENSG00000272081 ENSG00000272086 ENSG00000272146 ENSG00000272162 ENSG00000272172 ENSG00000272205 ENSG00000272269 ENSG00000272410 ENSG00000272459 ENSG00000272525 ENSG00000272562 ENSG00000272645 ENSG00000272657 ENSG00000272662 ENSG00000272663 ENSG00000272677 ENSG00000272721 ENSG00000272734 ENSG00000272741 ENSG00000272752
ENSG00000272762 ENSG00000272772 ENSG00000272869 ENSG00000272888 ENSG00000272894 ENSG00000272921 ENSG00000273084 ENSG00000273106 ENSG00000273189 ENSG00000273217 ENSG00000273269 ENSG00000273341 ENSG00000273345 ENSG00000274322 ENSG00000274605 ENSG00000274874 ENSG00000274934 ENSG00000275294 ENSG00000275372 ENSG00000275559 ENSG00000275630 ENSG00000275646 ENSG00000275674 ENSG00000275784 ENSG00000276116
ENSG00000276185 ENSG00000276302 ENSG00000276528 ENSG00000276664 ENSG00000276805 ENSG00000277072 ENSG00000277108 ENSG00000277142 ENSG00000277511 ENSG00000277524 ENSG00000277602 ENSG00000277782 ENSG00000278013 ENSG00000278922 ENSG00000279114 ENSG00000279198 ENSG00000279257 ENSG00000279306 ENSG00000279329 ENSG00000279584 ENSG00000279605 ENSG00000279613 ENSG00000279799 ENSG00000279809 ENSG00000279840
ENSG00000279879 ENSG00000279901 ENSG00000280040 ENSG00000280132 ENSG00000280152 ENSG00000280160 ENSG00000280186 ENSG00000280187 ENSG00000280211 ENSG00000280277 ENSG00000280367 ENSG00000280417 ENSG00000280530 ENSG00000280571 ENSG00000280717 ENSG00000281501 ENSG00000282278 ENSG00000282527 ENSG00000282836 ENSG00000283143 ENSG00000283189 ENSG00000283233 ENSG00000283321 ENSG00000283332 ENSG00000283352
ENSG00000283515 ENSG00000283549 ENSG00000283563 ENSG00000283580 ENSG00000283590 ENSG00000283635 ENTPD3-AS1 ENTPD4 ENTPD7 ENTR1 ENY2 EOLA2 EOLA2-DT EP300 EP300-AS1 EP400P1 EPAS1 EPB41L2 EPB41L4B EPB41L5 EPC2 EPG5 EPHA2 EPHB3 EPHB4
EPHX1 EPHX2 EPM2A EPM2A-DT EPRS1 EPS15L1 EPS8 EPSTI1 ERBB2 ERBIN ERC1 ERCC2 ERCC3 ERCC4 ERCC5 ERCC6 ERCC6L2 ERCC6L2-AS1 ERCC8 ERF ERG28 ERGIC3 ERH ERI2 ERI3
ERICH6 ERICH6-AS1 ERLIN2 ERMARD ERMP1 ERN1 ERO1A ERO1B ERP29 ERV3-1 ERVK3-1 ERVMER34-1 ESCO2 ESF1 ESR2 ESRP1 ESRRA ESYT2 ETF1 ETFA ETFB ETFBKMT ETFRF1 ETHE1 ETNK1
ETNK1-DT ETS1 ETV2 ETV6 EVA1C EWSAT1 EWSR1 EXD1 EXO5 EXOC1 EXOC3 EXOC4 EXOC6B EXOG EXOSC1 EXOSC2 EXOSC3 EXOSC4 EXOSC5 EXOSC7 EXOSC8 EXOSC9 EXT2 EXTL3 EXTL3-AS1
EZH2 EZR F3 F8 FAAP20 FAAP24 FABP5P3 FADS3 FAF1 FAF2 FAHD2A FAM107B FAM114A1 FAM117A FAM117B FAM120A FAM120AOS FAM120C FAM133GP FAM135A FAM13A FAM13B FAM149B1 FAM151B FAM162A
FAM168A FAM168B FAM171B FAM174A FAM174A-DT FAM185A FAM187A FAM193A FAM193B FAM199X FAM204A FAM217B FAM219B FAM21EP FAM220A FAM222B FAM227A FAM227B FAM228B FAM229B FAM241B FAM24B FAM32A FAM3A FAM76B
FAM81A FAM86B3P FAM86HP FANCA FANCB FANCM FAP FAR1 FARSA FASN FASTK FASTKD1 FASTKD3 FASTKD4 FAT4 FAU FAUP4 FAXDC2 FBH1 FBL FBN1 FBN2 FBXL12 FBXL17 FBXL2
FBXL3 FBXL5 FBXL6 FBXL7 FBXL8 FBXL9P FBXO10 FBXO17 FBXO2 FBXO21 FBXO22 FBXO24 FBXO27 FBXO28 FBXO30 FBXO32 FBXO33 FBXO34 FBXO34-AS1 FBXO38 FBXO4 FBXO44 FBXO45 FBXO46 FBXO48
FBXO5 FBXO9 FBXW11 FBXW2 FBXW7 FCHO2 FCHSD2 FCSK FDFT1 FDX2 FDXR FEM1B FER FER1L5 FERMT2 FGD4 FGD5-AS1 FGD6 FGF5 FGFR1 FGFR2 FGFR3 FGGY FH FHDC1
FHIP1B FHOD1 FIBP FICD FIG4 FILIP1L FIP1L1 FIS1 FIZ1 FJX1 FKBP14 FKBP15 FKBP1A FKBP1B FKBP2 FKBP3 FKTN FKTN-AS1 FLAD1 FLCN FLII FLJ38576 FLNA FLNC-AS1 FLRT2
FLRT2-AS1 FLT3LG FLVCR1 FLVCR1-DT FLVCR2 FLYWCH1 FMO5 FNBP4 FNDC11 FNDC3A FNDC3B FNIP1 FNIP2 FNTA FOCAD-AS1 FOS FOSB FOXA3 FOXC1 FOXD1 FOXJ2 FOXJ3 FOXK2 FOXL1 FOXM1
FOXO3 FOXO4 FOXP1 FOXP4 FOXP4-AS1 FOXRED1 FPGS FRG1BP FRG1HP FRMD4A FRMD5 FRMD8 FRS2 FRS3 FRYL FSAF1 FSCN1 FSD1L FST FSTL3 FTO FTSJ3 FUS FUT8 FXN
FXR1 FYTTD1 FZD4-DT FZD6 FZR1 G2E3 G3BP2 G6PC3 GAA GABBR1 GABPA GABPB1 GABPB2 GADD45B GAK GALE GALK1 GALK2 GALNS GALNT10 GALNT18 GALNT6 GALNT7 GALNT7-DT GALT
GANC GAPDH GAPVD1 GAREM1 GARRE1 GARS1 GART GAS5 GAS6-DT GASK1B GASK1B-AS1 GATB GATC GATD1 GATD1-DT GCA GCAT GCC2-AS1 GCDH GCFC2 GCH1 GCLM GCN1 GCSH GDE1
GDF11 GDF5 GDF9 GDI2 GDPGP1 GEMIN4 GEMIN6 GEMIN7 GEMIN8 GEN1 GET3 GFM2 GFOD1 GFOD2 GFUS GGA1 GGA3 GGCT GGCX GGNBP2 GGPS1 GID8 GIGYF2 GINS1 GIPR
GIT2 GJB3 GJC1 GK5 GLA GLB1 GLB1L GLCCI1 GLCE GLE1 GLMN GLOD4 GLRB GLRX5 GLS GLS2 GLT8D1 GLT8D2 GLTC1 GLTP GLUD1P2 GLUD1P3 GLUL GLYATL1 GLYR1
GMDS GMDS-DT GMFB GMIP GMNC GMNN GMPPA GMPPB GMPR2 GNA13 GNA15 GNAI1 GNAI3 GNAQ GNAS GNB1L GNB2 GNB4 GNE GNG5 GNL3 GNPAT GNPDA1 GNRHR2 GNS
GOLGA2 GOLGA4 GOLGA4-AS1 GOLGA7 GOLGB1 GOLIM4 GOLPH3 GON7 GORAB GORAB-AS1 GORASP1 GORASP2 GOT1 GOT1-DT GOT2 GPAA1 GPANK1 GPAT4 GPATCH3 GPC1 GPCPD1 GPD2 GPHN GPHRA GPHRB
GPN1 GPN2 GPN3 GPR107 GPR108 GPR137 GPR137C GPR155 GPR157 GPR180 GPR39 GPSM2 GPSM3 GPX4 GRAMD2B GRB2 GRB7 GREB1L GRHL1 GRHL2 GRHL2-DT GRHPR GRINA GRK5 GRK6
GRN GRPEL1 GRSF1 GSAP GSDMD GSE1 GSK3B GSK3B-DT GSKIP GSPT1 GSR GSTA4 GSTCD GSTK1 GSTO2 GSTP1 GSTZ1 GTF2A1-AS1 GTF2A2 GTF2B GTF2F2 GTF2H2C GTF2H3 GTF2I GTF2IRD1
GTF2IRD2B GTF3A GTF3C2 GTF3C2-AS2 GTF3C3 GTF3C5 GTF3C6 GTPBP1 GTPBP3 GTPBP4 GUF1 GUK1 GUSBP1 GYS1 GZF1 H2AC10P H2AC15 H2AC17 H2AC21 H2AJ H2AZ2 H2AZ2-DT H2BC15 H2BC17 H3-3A
H3-3B H3C12 H3C6 H4C16 H4C8 HABP4 HADHA HADHB HAGHL HAPSTR1 HARBI1 HARS1 HARS2 HASPIN HAUS2 HAUS4 HAUS6 HCFC2 HCG25 HCG9 HCP5 HDAC1 HDAC3 HDAC4 HDAC4-AS1
HDGF HDHD2 HDHD3 HDLBP HEATR1 HEATR5A HEATR5A-DT HEATR5B HECTD4 HEG1 HEIH HELQ HELZ HEMK1 HERC1 HERC3 HERC4 HERPUD1 HERPUD2 HERPUD2-AS1 HES6 HEXD HEXIM1 HEXIM2 HGH1
HGS HHIP HHIP-AS1 HIBADH HIF1AN HIGD1A HIGD2A HILPDA HILPDA-AS1 HINFP HINT1 HINT2 HIP1 HIPK1 HIPK1-AS1 HIPK2 HIPK3 HIRA HIVEP1 HIVEP2 HIVEP3 HK2 HLCS HM13 HMBOX1
HMBS HMG20A HMG20B HMGA1 HMGB1 HMGB2 HMGB3 HMGB3P22 HMGCL HMGCR HMGCS1 HMGN1 HMOX2 HNRNPA1 HNRNPAB HNRNPC HNRNPD HNRNPF HNRNPH1 HNRNPH3 HNRNPK HNRNPLL HNRNPM HNRNPR HNRNPU
HNRNPUL1 HOMER2 HOMER3 HOMEZ HOOK2 HOTAIRM1 HOXA2 HOXC8 HP1BP3 HPCAL1 HPRT1 HPS1 HPS3 HPSE HRAS HS3ST1 hsa-mir-423 HSBP1 HSCB HSD11B1L HSD17B1-AS1 HSD17B12 HSD17B6 HSDL2 HSF1
HSP90AA1 HSP90AB1 HSP90B1 HSPA1A HSPA1L HSPA2 HSPA4L HSPA5 HSPA5-DT HSPA8 HSPB1 HTR1B HTR7P1 HTT-AS HYAL3 HYCC1 HYCC2 HYI HYI-AS1 HYKK HYOU1 IAH1 IARS1 ICAM1 ICAM5
ICE1 ICE2 ID3 IDH1 IDH1-AS1 IDH3A IDI1 IDS IER2 IFFO2 IFI27L1 IFI27L2 IFI30 IFITM3 IFNAR1 IFNLR1 IFRD1 IFT122 IFT140 IFT20 IFT25 IFT74 IFT74-AS1 IFT80 IFTAP
IGF2BP2 IGF2R IGFBP3 IGHMBP2 IK IKBIP IKBKB IKBKB-DT IKZF5 IL10RB IL11 IL12A IL12B IL15 IL17D IL17RA IL1R1 IL23A IL5RA IL6R IL6ST IL6ST-DT ILF2 ILF3 ILF3-DT
ILK ILRUN IMMT IMP4 IMPA1 IMPA2 IMPACT IMPDH1 IMPDH2 ING1 ING2 ING2-DT ING5 INKA2 INO80C INPP4B INPP5A INPP5E INPP5F INPP5K INSIG1 INSIG1-DT INTS10 INTS11 INTS12
INTS13 INTS14 INTS2 INTS3 INTS6 INTS6-AS1 INTS7 INTS9 INTU IPO11 IPO13 IPO9-AS1 IPPK IQCB1 IQCH IQCH-AS1 IQSEC1 IRAG1-AS1 IRAK1BP1 IREB2 IRF1 IRF2 IRF2BP2 IRF3 IRF9
IRS1 IRS2 IRX4-DT ISCA1 ISCA2 ISCU ISOC1 IST1 ITCH ITGA2 ITGA3 ITGA9-AS1 ITGAE ITGAV ITGB1BP1 ITK ITM2B ITPA ITPKA ITPR1-DT ITPR2 ITPRID2 ITPRIP ITPRIPL2 IVD
IWS1 IZUMO4 JADE1 JAK1 JAK3 JARID2 JARID2-AS1 JKAMP JMJD1C JMJD6 JMJD8 JMY JOSD1 JPT1 JSRP1 JTB JTB-DT JUN JUND JUP KALRN KANK2 KANSL1 KANSL1-AS1 KANSL1L
